# SREBF2

Organism: Homo sapiens
Source: Enrichr library BioPlex 2017
Set type: proteins that physically interact with the named protein or belong to its complex
Resource: http://bioplex.hms.harvard.edu/

Genes (13):
HLA-DPA1, NRG1, CD79B, SLC39A12, DKK3, CHRND, CGRRF1, SLC9D1, SLC39A4, ZNRF4, IL17RC, CDH5, SLC4A8
